# 1-acylglycerophosphoserine O-acyltransferase activity

Organism: Homo sapiens
Source: Gene Ontology annotations
Aspect: molecular function
Evidence codes: IDA direct assay; IEA electronic annotation; IMP mutant phenotype

Catalysis of the reaction:a 1-acyl-sn-glycero-3-phospho-L-serine + an acyl-CoA = a 1,2-diacyl-sn-glycero-3-phospho-L-serine + CoA.

Genes annotated directly (7):
- LPCAT4 (lysophosphatidylcholine acyltransferase 4): enables, IDA PMID:18458083; IEA
- MBOAT2 (membrane bound glycerophospholipid O-acyltransferase 2): enables, IMP PMID:18772128; IEA
- LPGAT1 (lysophosphatidylglycerol acyltransferase 1): enables, IEA
- AGPAT5 (1-acylglycerol-3-phosphate O-acyltransferase 5): enables, IEA
- AGPAT3 (1-acylglycerol-3-phosphate O-acyltransferase 3): enables, IEA
- MBOAT1 (membrane bound glycerophospholipid O-acyltransferase 1): enables, IMP PMID:18772128; IEA
- LPCAT3 (lysophosphatidylcholine acyltransferase 3): enables, IDA PMID:18195019; IDA PMID:18772128; IDA PMID:18782225; IEA

Identifier: GO:0106263
Parent terms: is a acyltransferase activity, transferring groups other than amino-acyl groups
